# distal medullary amacrine neuron Dm18

Organism: Drosophila melanogaster
Source: Alliance of Genome Resources curated wild-type expression

Distal medullary wide-field amacrine neuron whose cell body is located in the cell body rind of the medulla. Its primary neurite branches in the boundary between M1 and M2 layers, in the same sublayer as Dm1. The arbors form a grid-like arrangement and cover around 50-100 columns. The arbor is located in a peripheral intracolumnar position. There are around 20 Dm18 neurons per hemisphere.

Genes expressed here (1):
- DIP-epsilon (Dpr-interacting protein epsilon): (adult stage, in situ reporter) PMID:30467080

Identifier: FBbt:00111279
Synonyms: Dm18
Parent terms: is a distal medullary amacrine neuron; is a optic lobe wide-field columnar neuron
